JIYOYEP-2003
Homo sapiens, Harmonizome dataset COSMIC Cell Line Gene Mutation Profiles

Set type: cell line
Association: gene-cell line associations by mutation of gene in cell line
Measurement: gene mutation by data aggregation

Genes (451):
A2M, ABCG2, ACBD6, ACBD7, ADAMTS1, ADAMTSL2, ADCYAP1R1, ADGRB3, ADGRF5, ADIPOQ, AFG2B, AGAP2, AGBL5, AHDC1, AHNAK2, AK7, AKAP10, ALMS1, ALPP, ALS2CL, ANKRD30B, ANKRD31, ANKRD36C, ANO8, ANXA9,
APEH, APOBEC3B, AQP5, AQP7, ARHGAP28, ARHGAP42, ARHGEF16, ARMC5, ASIC4, ATL2, ATP13A3, ATR, ATRNL1, B3GNT4, BAX, BBX, BCL6B, BCL7B, BHLHE41, BLTP1, BMP4, BMP8A, CACHD1, CACNA1E, CAPN13,
CARMIL1, CBFA2T3, CBLB, CC2D1A, CCL3, CCT6B, CDH12, CDH17, CDHR2, CDON, CEP126, CEP350, CEP55, CERS5, CES5A, CFAP73, CGB1, CHDH, CHRD, CHRNA9, CIMIP2A, CLEC6A, CLGN, CLIP2, CLPP,
CNGB1, CNKSR1, CNTF, CNTNAP3B, CNTNAP5, COL6A3, COQ4, CPXM1, CSH1, CSMD3, CSPG4, CSPG5, CTXN3, CXCR4, CYB5R5, CYP11B2, CYP2C19, CYP4F12, CYP4F3, CYP4V2, DCAF12, DDX28, DDX3X, DDX51, DENND1A,
DES, DHRS13, DKK2, DLEC1, DLGAP4, DMBT1, DNAH1, DNAH3, DNAJC28, DOCK3, DOCK5, DPM1, DPP7, DPY19L2, DSCAM, DTX2, DYNC2H1, ECE2, EEF1G, EGR1, EHMT1, EIF4A2, EML4, ENC1, EP300,
EPHB4, EPRS1, ERBB3, ERICH1, ERMAP, ESRP1, ETNPPL, ETV6, EVA1B, EXD3, EXTL3, EYA1, FAH, FAM124A, FAM184B, FAM47B, FAM86C1P, FANCE, FAS, FAT3, FBXO11, FBXO30, FBXW8, FKBP14, FLRT1,
FLRT3, FOXL1, FREM3, FZD3, GAL3ST2, GBP5, GC, GLT1D1, GLYATL1, GLYATL2, GNA13, GNA15, GNE, GOLGA6L2, GOLGA8R, GPANK1, GPATCH4, GPHN, GPRC5A, GRIA1, GRIK2, GRIK4, GSC2, GSTCD, GZMK,
H1-0, H1-2, H2AC11, H3C12, HERC6, HHIPL2, HK2, HKDC1, HLA-DRB1, HTR2A, HYDIN, IFNA1, IFNA17, IGFBP4, IGFN1, IGSF3, INPP5E, INPP5J, INTS9, IRAG1, IRX3, IRX6, ITGA11, ITGB4, ITPR1,
JDP2, JPH3, JUNB, KANK4, KCNE4, KCNJ12, KIAA1671, KIF26A, KIF7, KLK5, KMT2C, KMT2E, KRTAP1-4, KRTAP1-5, KRTAP10-6, KRTAP10-7, KRTAP4-11, KRTAP4-2, KRTAP4-6, KYAT1, LAD1, LAMA5, LAMC3, LCN2, LEMD2,
LEMD3, LFNG, LILRA6, LIN7C, LIPC, LMTK2, LRAT, LRP2, LRRC14, LRRN1, LYN, LYSMD3, MAMDC2, MAMDC4, MAN2B2, MAP3K2, MAP4, MBD6, MBOAT4, MED24, MEGF8, MELK, METAP1, MIB2, MICAL3,
MICALL1, MIOS, MIOX, MMP26, MORN1, MOV10L1, MPDZ, MS4A10, MTMR12, MUC16, MUC17, MUC2, MUC4, MYC, MYO7B, MYO9B, NACA, NAIF1, NAT10, NBPF10, NBPF20, NCKAP5L, NDUFS3, NELFA, NELL2,
NFE2L3, NKD2, NLRP14, NLRP4, NOL8, NPAS4, NR1H3, NRAP, NRG3, NUDT4, NUDT6, OBP2A, OBSL1, OCRL, OR11G2, OR1S2, OR52A4P, ORM2, OSBP2, OTOF, PALLD, PCDHB11, PCGF1, PCK2, PCLO,
PCNT, PDHA1, PEX26, PGBD5, PHF7, PHGDH, PIEZO1, PIK3AP1, PIK3R1, PITRM1, POFUT1, POLR1E, POLR3B, POM121, POP5, PPP1R16A, PRKCB, PRKD3, PRKG1, PRSS35, PRUNE2, PSG9, PSMD7, PTPRD, RABGGTA,
RBMXL2, RC3H1, RC3H2, RETREG3, RIMKLA, RNF144B, RNF146, RP1, RP1L1, RPTN, RTKN2, RTN4IP1, RTP2, RYR2, SACK1D, SACS, SATL1, SCAMP3, SDCCAG8, SDK1, SDSL, SEC23A, SEMA5A, SEMA6A, SERPINB1,
SERTAD2, SEZ6, SFXN3, SGCD, SGO2, SHANK2, SIN3A, SLC10A4, SLC19A1, SLC1A4, SLC28A1, SLC45A2, SLC45A3, SLC5A8, SLC6A18, SLC6A6, SLC9A1, SLIT3, SMARCA4, SMARCC1, SMG7, SMYD5, SNRK, SOX6, SPATA31F1,
SPDYE3, SPRR2D, SPTA1, SRSF10, SRSF4, SSH3, ST6GAL2, STAT6, STK10, STRADA, SYN2, SYNCRIP, SYT8, TAF1B, TAOK3, TAS1R1, TBC1D4, TBC1D8, TBCK, TBXAS1, TCF20, TCHH, TCTN3, TDRD6, TESPA1,
THAP11, TKTL2, TMC4, TMED6, TMEM26, TNIP3, TNNT2, TP53, TRDN, TRIM38, TRPM3, TTC21A, TTC5, TTN, UGP2, UNC13B, USP14, USP32, USP33, USP34, USP6, USP9X, USP9Y, UTP20, VCF2,
VN2R1P, VPS4B, VWA8, WDR55, WDR97, WRN, WWP1, YEATS2, YY1, ZFHX3, ZFYVE27, ZKSCAN5, ZMYM1, ZNF347, ZNF354A, ZNF395, ZNF432, ZNF439, ZNF479, ZNF525, ZNF701, ZNF804B, ZNF830, ZNG1F, ZNRF3,
ZSCAN18
